Organism: Homo sapiens
Source: Harmonizome dataset DISEASES Text-mining Gene-Disease Association Evidence Scores 2025
Set type: disease
Association: gene-disease associations from automated text-mining of biomedical literature
Measurement: association by text-mining

Genes (773):
ZMPSTE24, LMNA, LMNB1, EMD, WRN, SUN1, LMNB2, SUN2, ICMT, LEMD3, RCE1, NAT10, TP53BP1, BANF2, BANF1, SYNE2, LBR, ERCC1, SIRT6, LEMD2, SYNE1, GLB1, ATM, XPA, TP53,
SIRT1, CBX5, NUP153, CDKN2A, ERCC8, MTOR, SUV39H1, H3-3B, H3C12, H3-5, H3-4, H3C13, IGF1, ERCC6, SYNE4, SPRTN, ERCC2, KLF4, BUB1B, CDKN1A, TMPO, SOX2, ERCC3, PRKDC, CGAS,
XRCC5, TERT, POU5F1, SIRT2, KL, SIRT7, CKAP2, H2AX, XRCC6, TERF1, INS, RECQL4, ING1, GAPDH, CLMP, RBBP4, RANBP17, IL6, MYC, H2AC18, H2AC20, H2BC21, AKT1, SRSF1, RAD50,
TGFB1, DES, PCNA, RBBP7, NANOG, KAT2A, BLM, H4C7, EZH2, HDAC1, SUN3, MYH14, ACTB, CTCF, ELN, AHCTF1, SYNE3, H4C6, KAT2B, CBX3, DMD, GPS2, CTNNB1, PPARGC1A, H1-0,
NUP107, CHEK1, APOE, CBX1, NUP133, PRR14, ALPL, PHGDH, NUP62, NFKB1, TMEM201, ERCC4, ZNF239, FOXO3, TINF2, BRCA1, TMEM43, TERF2, POLD1, GTF2H5, ANKLE2, PLPP7, SLC33A1, POLR3A, CHEK2,
BSCL2, PLEC, GPS1, SIRT3, IL1B, RAD52, UBE2I, FDPS, HDAC3, NFE2L2, PPARG, NUP50, TNF, RECQL, RUNX2, MDM2, DNAH8, NUP93, RAD51, DNAJA1, ATG7, ATR, TOR1AIP1, RPS6KB1, PGGT1B,
MTX2, SREBF1, GFAP, HDAC9, AGPAT2, DKC1, FNTB, ALB, PINK1, CHMP7, AKTIP, FOXO4, ENPP1, IL1A, PARP1, DNMT1, ABCC6, FGF2, NUP88, XPO1, EHMT2, LIN28A, RBBP8, FBL, POLG,
TAGLN, FOXO1, NUP35, VRK1, VCL, APP, HMGCR, H2AZ1, BMP4, KAT8, SCGB1D4, TTN, SQSTM1, NUTF2, GLYATL1, SMARCA5, BMP2, CAVIN1, BGLAP, OGG1, CDK1, ESCO1, SOD1, RANGAP1, GATA4,
TPR, ESCO2, SRF, POLI, HNRNPA1, NUP98, EEF1E1, PXDN, GDF11, PXDNL, RCC1, DNMT3A, APEX1, FN1, SP7, FEN1, FOS, SNCA, ULK1, COL1A1, RHOA, TFAM, EXO1, SOD2, HTT,
CCL2, MAPK3, TARDBP, DDB2, EGF, LIG4, ACAN, SETD2, MYOD1, CNN1, RANBP2, NDC1, HIF1A, HSPA4, KAT5, EP300, SRSF5, RHEB, LMO7, DNMT3B, PECAM1, RTEL1, LEP, RGPD2, NAT8,
XRCC4, MYOCD, HDAC2, PAX7, MAPT, CXCL8, KEAP1, ATG5, JUN, DNA2, NUP160, MECP2, SCN5A, BRD4, DOT1L, GABARAPL1, HSP90AA1, FBN1, MYH11, SRSF2, RBM20, RPTOR, RECQL5, XAB2, TOR1AIP2,
SF1, MDC1, SPAG4, RELA, HMGN5, THUMPD1, KDM6B, MAP1LC3B, GADD45A, TNPO1, MRTFA, WDR5, PRKN, NT5E, GSK3B, PIK3CA, SRSF6, CENPA, GCNA, IGF1R, BCL2, LDLR, GLE1, PSEN1, GABARAPL2,
CASP3, DDB1, UVSSA, CD34, CTRL, INSR, NUP155, FHOD1, PIK3CB, TET1, SMN1, CTC1, SMARCA4, BDNF, PIK3CG, ASF1A, HSP90AB1, MMP3, RAD23B, PIK3CD, MYH7, KMT5C, MUS81, NES, THY1,
KRAS, PCSK9, MACROH2A1, CDKN3, SMARCA2, NEUROG2, CENPF, BECN1, LGALS4, APTX, PCNT, KDM1A, PTPRC, MEOX2, PTEN, SERPINE1, SMURF2, CYCS, CHD3, TFEB, VCAM1, SMN2, CDKN2B, MSTN, CDH5,
CDK4, FNTA, HRAS, CTCFL, MYH6, DICER1, SPP1, LEF1, GADD45B, NEIL1, SIRT4, NAMPT, NUP205, HES5, E2F1, NUCLEOLIN, HMOX1, ENG, CDK2, BCL2L1, CD8A, ADIPOQ, CDC42, AGT, HBB,
CENPE, NHEJ1, ACTA2, SUV39H2, KDM6A, STAT1, HSPG2, DNASE2, TOP1, PRELP, SLX4, COMMD3-BMI1, ZBTB7B, ISL1, RBL2, BMI1, STAT3, RNF168, MDFIC, CD4, TET2, RB1, UNG, MGP, SNW1,
CXCL1, BRIP1, ATRX, ICAM1, XRCC1, LAMP2, RNF8, C9orf72, SRSF3, FGF21, LPAR3, IRF3, TNNT2, NUP210, TBK1, TOR1A, ETV2, SUMO1, RPS6KB2, GJA1, CHD4, FOXM1, GGPS1, MMP13, LOX,
SLX1A, IGFBP3, ERCC5, NOS3, MLST8, SIRT5, FUS, TLN2, CRYBG1, NRAS, NRM, SRC, CAV1, TOPBP1, TXN, CD44, RPS6, FLNC, RETREG1, WIPI1, ANKLE1, PSMD5, BIVM-ERCC5, COL3A1, PPM1D,
TCHP, BRAF, PLIN1, AHSG, BRCA2, MYBPC3, SHH, SMC5, SMAD3, HPRT1, NOP10, TLN1, EGR1, TDP1, FOXA2, CTSL, CDA, TH, VCP, PIWIL1, IGFBP7, IRS1, ASCL1, CIDEC, STN1,
IFNB1, MYT1L, KAT7, FGF23, IGFBP5, RICTOR, SH2D1B, H2BC1, RNF4, TNFRSF11B, CUL4A, YY1, RHOB, CANX, FANCD2, CFL1, AKT2, IL10, NUP214, H2BC3, CCND1, PLK1, TEK, ING3, H2BW1,
PSEN2, FGF13, H2BW2, HEY1, SMARCA1, ERF, MEF2C, H2BC13, TNFSF11, PRPS1, DSP, H2BC18, SOX9, H2BC14, IFNG, H2BC17, JAK1, H2BC12, HNF4A, SUN5, LIG1, MCAT, TGFB2, KDM4A, BACE1,
FGF8, BAG3, CREB1, BCL11A, PIWIL4, H2BC9, STUB1, PCYT1A, MMP9, RASA1, H2BC11, GABARAP, RPA2, MFN2, H2BC15, TM7SF2, TXNRD1, CKM, FGF10, TBP, FGF4, PPARGC1B, MAPK14, RAD18, TRIM28,
FGF17, PKP2, MYH1, SAMHD1, CCN2, SPO11, SEH1L, KLF2, CFTR, HSPA8, SEC62, FGF7, HSPA9, H2BC4, PIK3C3, RAD9A, SMTN, LMX1A, CELF1, DIAPH3, FANCI, PRKACB, XBP1, AURKB, POLR2A,
SETDB1, FGF22, NOLC1, TMEM120A, BCL2L2, GTF2H4, KRT5, PLA2R1, RYR2, SETD1A, RBX1, TMEM38A, IGF2, SMAD2, CCNA2, CUL3, APOBEC1, FGF5, LSM2, MPLKIP, KPNA6, TRA2B, IKBKB, H2BC5, MYOG,
FGF20, STK11, NQO1, WRAP53, GCLC, CDK6, FGF18, CNBP, RABIF, ING2, PAX6, ATF3, NUP85, MORC2, TSC2, TCEA3, PRKACG, SATB1, RABGGTB, SLCO6A1, PGD, PRKACA, ATRIP, FGF6, FANCA,
TLE7, NEUROD1, CDC6, EGFR, WNT3A, ANK3, FGF3, TWIST2, POTEF, CKB, GTF2H2, BCL11B, CDH1, GPX7, FGF16, DAXX, GDNF, NIPBL, CASP6, TOMM40, FLNA, MLIP, NOTCH1, FGF9, FKBP1A,
SUZ12, SMAD4, PXN, RPA1, LRRK2, FABP4, FMR1, GPX2, MBNL1, COL1A2, TAPT1, CKMT2, CDT1, CEBPA, CKMT1B, PAX3, LHX3, TOMM7, MAPK8, MYF5, KRTAP10-7, NTMT1, IPO9, POU3F2, NUP188,
NHP2, FANCM, ATF6, MMP1, RRN3, PRDM16, CTSK, UBTF, OPA1, MYB, FHL1, RPL32, EME1, GSR, HNRNPC, CNEP1R1, RNF123, TCEA2, KPNA7, GDF15, CDH17, EDARADD, ESR1, CLOCK, ATG3,
KMT5B, SUMO2, GCLM, NFE2, CFL2, TCEA1, ATF4, IER3, NEIL2, LPIN1, GPX3, CLCN1, KDM5A, BAX, DSG2, MAP2K1, EIF4E, FAM111B, CAND1, RFC2, HMGB2, GPX5, TLE1, NCOR1, CEBPB,
MYL2, NPM1, PYCR1, RING1, BGN, XPO6, RHO, PPARA, RNF2, NRF1, OLIG2, KMT5A, CHML, GPX6, ATG13, SMARCAL1, HDAC6, COIL, GPX8, CCNA1, PARK7, CCNB1, LIG3, SEC61A1, BUB3,
PRDX1, PCGF2, CDON, WDFY3, LOXL4, HUS1, CALR, EDN3, UCP1, CAMK2D, POLR1C, IKBKG, EIF2AK4, ATG12, DNMT3L, POLL, HNRNPDL, MSX2, COL2A1, DDIT4, SORL1, SP6, ATG9A

Gene list: Progeria
OMIM mapping confirmed by DO. [SN]. (Human Disease Ontology, DOID_3911)
